GO term: protein ubiquitination
Species: Pseudomonas aeruginosa PAO1
Database: Gene Ontology annotations
Description: The process in which one or more ubiquitin groups are added to a protein.
Identifier: GO:0016567
Synonyms: protein ubiquitinylation; protein ubiquitylation
Parent terms: is a protein modification by small protein conjugation
Aspect: biological process
Evidence codes: IEA electronic annotation

Genes annotated directly (1):
- PA4368 (hypothetical protein): involved in, IEA
